Organism: Saccharomyces cerevisiae S288C
Source: Saccharomyces Genome Database phenotype annotations

Genes whose perturbation gives this phenotype (2):
- INP52 (phosphatidylinositol-3-/phosphoinositide 5-phosphatase INP52): null, classical genetics PMID:9560389
- INP53 (phosphatidylinositol-3-/phosphoinositide 5-phosphatase INP53): null, classical genetics PMID:9560389

Phenotype: chemical compound accumulation: normal (1D-myo-inositol 1,4,5-trisphosphate)
Parent terms: is a chemical compound accumulation: normal
